MYCN (MYCN proto-oncogene, bHLH transcription factor)
Homo sapiens, ChEA3, ARCHS4 co-expression library

Content: the 300 genes whose expression follows the factor's most closely across public RNA-seq samples

Co-expressed genes (300):
TLX2, HAND2, PHOX2A, SLC6A2, INSM2, KIF26A, DOK4, NBAS, DDX1, EML5, CHRNA3, PHOX2B, RGS5, SLC10A4, GFRA2, PRRT4, MAB21L2, SHD, UNC5C, DQX1, CEP44, MARCHF11, PRPH, UNC5B, RCOR2,
HMX1, CBX2, KLHL13, GATA2, CDH24, TUB, DBH, KIF21A, ZNF704, MAB21L1, GRK3, CHRNB2, CCT3, HAND1, RIMS4, IGF2BP1, CYGB, NSG2, PODXL2, MTCL3, KDM1A, E2F1, PRCD, CBX1, ADAMTS19,
DDC, KIF26B, IGFBPL1, ALK, CRACD, ARVCF, STRA6, ALYREF, FAM222A, STAC, LRATD1, NT5DC2, TOMM20, TWIST1, GPRIN1, FSCN1, TMPRSS15, SMARCA4, TBX3, DCAF7, HNRNPU, HNRNPAB, SMARCC1, SRSF1, PHF21B,
XRCC5, LRPPRC, GAL, ANTXR1, SEPHS1, SORCS1, XKR7, PARP1, ACLY, PANK3, ILF3, PFAS, RET, SLIT3, TRIM67, SMC6, CCT2, MCC, RGS4, PAICS, SKP2, SAPCD2, GEN1, CDC25A, LIG3,
MDN1, DHX9, HNRNPA1, SINHCAF, CNTFR, FAM163A, CENPV, NUP205, CPSF6, RRP1B, MCM3, ILF2, LIN28B, FEV, NPM1, BEND4, RIMS3, HSPD1, GTF2I, MSH2, KPNB1, PYCR1, RCC2, DHFR, KLHL23,
CBX3, PRKDC, SERBP1, ACVR2B, SFPQ, ADGRA3, XPO5, IGSF9B, LMNB1, NONO, PLPPR5, CHAF1A, TMPO, YBX1, IPO5, TUBB, EIF3B, CHD4, SLC16A1, CAMSAP1, BUB1B, HDGF, LDHB, EXO1, IGF2BP3,
DBN1, NCAPD2, TMEM108, SLC6A15, UBE2O, NKAIN1, NPY2R, LMNB2, PRSS12, H2AC8, ADGRL2, AHCY, MYBL2, FAM167A, VARS1, TMEFF1, XPO1, ZNF664, CAD, URB2, ANP32A, MEX3A, RPS7, MACROH2A2, ICA1,
EGFLAM, LOC102724560, NUDT21, CBS, MEX3D, SPSB4, STMN3, LARS1, ADAM22, MAZ, POLR3D, KCNH2, GPSM1, CENPO, SUPT16H, TMEM97, NME1, LARP1, HRH3, KIFC1, LAPTM4B, PRMT1, SYNCRIP, SSRP1, RUVBL1,
TCF3, MAD2L1, TMEM237, ARHGAP11A, PDCD11, MCM4, GJC1, RBFOX2, H3C1, H3C11, DTL, FOXM1, BCAT1, NOLC1, PHB2, RAN, PLCG2, NMNAT2, MSH6, TRIM71, NSD2, TNPO1, MYEF2, RPL4, LRP3,
NLN, DHX40, IGSF3, H3C13, HNRNPA0, SELENOI, GOLGA2P7, CKAP5, PLXNA1, MCM10, APEX1, H2AC21, CENPF, UBE2S, PSIP1, H4C4, FSD1, H3C15, H3C14, TRAP1, EEF1A2, SYT9, CYB561, SPTBN2, DGKK,
UCK2, TH, SMG5, HNRNPD, RPLP0, VRTN, INCENP, FBXO8, KIAA1549, SAMD11, MBTD1, MXRA7, GTF3C1, PTPRS, RAC3, ESPL1, UBFD1, H2BC27P, PUS7, EIF4B, MYH10, BAZ1B, CCNB1IP1, SALL2, NASP,
ODC1, RALGDS, HDAC2, UNG, RPSA, NUCKS1, DNA2, RFC3, FOXK2, LIN28A, DNMT3B, FAAHP1, CLPB, GTF3C4, PHC1, PIMREG, NCAPG, KIF20A, GINS1, WDHD1, KHDRBS1, CDCA5, CHML, HPDL, IPO7
